# MTERF3 (mitochondrial transcription termination factor 3)

Organism: Homo sapiens
Source: ChEA3 tissue library, osteoblast
Content: genes co-expressed with the factor in samples of this tissue

Co-expressed genes (300):
MIS12, PSMC6, C11orf58, PSMA1, SRRD, INTS12, PLRG1, SKP1, NOC3L, SMNDC1, ESD, VTA1, AAGAB, PSMD7, PNO1, EIF3J, SPCS2, HSPD1, PAK1IP1, RPP40, MRPL35, POP5, BCS1L, TRMT10C, APOO,
SKIC8, PPP2CA, YAE1, PSMD14, PRDX3, MRPL15, PRPSAP2, PTGES3, DNAJA1, NGDN, MAT2B, TCP1, TRAPPC13, CCT6A, WDR53, NDUFAF5, CGRRF1, UBE2L3, LTV1, BRMS1L, GLMN, COPS4, BTG3, RTN4IP1, PSMC1,
ACTR6, SRSF3, ZCCHC10, QRSL1, NOL11, RPP38, SFXN4, GAR1, COQ3, MED4, CCT8, TSG101, ATP5PB, TEFM, ACTL6A, POLR2G, FDXACB1, NAA20, PSMD6, LIAS, EIF1, C8orf76, TIMM9, EXOSC8, AARSD1,
MRPS35, HMGN4, ZNF32, CHAC2, FRG1, NUFIP1, PCNP, PSMA5, PSMA3, TBCE, CISD2, PSMA4, MBIP, YEATS4, POLR1C, CACYBP, NIFK, VDAC3, KRT10-AS1, PSENEN, MKKS, CCT2, ASNSD1, MARCHF5, CBX3,
CHCHD4, RPAP3, HPF1, H3-3A, GLRX3, BTF3, GPN3, HIGD1A, NDUFAF4, TMEM126A, CDC123, RIOK1, NUP35, TWNK, EMG1, LDHB, ZNF684, TRMT6, C11orf98, BLVRA, TFAM, DAP3, AIMP1, SAAL1, TIMCC,
CNBP, PSMG1, NIP7, FASTKD3, GTF3A, PGBD1, UMPS, POMP, PPP2R3C, PSMB1, PMVK, PCMT1, MRPS10, MAD2L1BP, MDH1, ASF1A, PPIL1, REEP1, RNF8, UQCRFS1, CSTF3, TRIAP1, MRPS9, TMEM186, APTX,
ATP5MC3, TXNDC9, PSMA2, TAF11, DPH5, ATP5F1C, UBE2D2, HSF2, PDRG1, RPL6, RAMAC, TTC1, ERVK3-1, UTP18, HMBS, GTF2E2, PRPF38A, NDUFAF1, PARK7, HDAC2, COPS3, SETD9, ILKAP, NIT2, HSBP1,
MMADHC, LYPLA1, CYCS, SHLD3, NDUFS3, SELENOF, SDHAF3, MTREX, SIRAL1, MRPS23, MCTS1, RPL22, ORC3, TMA16, RPS27A, ATP5PO, MIF4GD, FUNDC1, NUP37, UBE2E1, MORN2, MRPL50, MRPL39, HINT1, RBM18,
PSMB5, PSMB7, GTF2A2, EIF2S1, SRP9, C5orf34, NOX1, RPS23, NIF3L1, RPS13, RP11-572P18.1, MRPL1, DYNLT1, PSMG3, HAUS1, ATF3, EIF3M, MTCP1, CCT4, TIMM8A, NDUFAB1, ZCCHC17, UBA3, FKBP3, ADK,
RPF1, PSMA6, PSMD10, LYSET, LYAR, LYSMD2, METTL18, CISD1, MED31, ERCC8, RPL39, PIH1D2, PBDC1, MED21, RAE1, MRPL47, TIMM8B, COMMD10, HCCS, UBE2N, DRG1, HIKESHI, RFXAP, NOP16, ENSA,
CCT5, MLF1, PIGH, SMIM2, CDO1, POLR3K, VPS29, NSL1, SARNP, COXFA4, SNRNP25, DNAJC8, ZCCHC4, UFD1, ALG5, SURF1, UBE2A, LRR1, TIPIN, PAPOLA, GNG5, EEF1E1, SNRPA1, DYNLL1, BCCIP,
PARP2, ETF1, MRPS31, EEF1B2, ENOPH1, SPATA24, ZSCAN16, GLO1, GON7, NME1, FUNDC2, POLB, ERH, CSF2, MRPL18, EMC8, LSM2, BNIP1, SUV39H2, ITGB1BP1, NPM3, RPP30, PSMB6, ARL3, TIMM23
